microRNA set: positive regulation of CAMKK-AMPK signaling cascade (GO:1905291)
Species: Homo sapiens
Database: miEAA, GO Annotations indirect mature

microRNAs (1):
hsa-miR-34a-5p
